microRNA set: RP11-403I13.5
Species: Homo sapiens
Database: miEAA, NPInter mature

microRNAs (6):
hsa-miR-140-3p, hsa-miR-25-3p, hsa-miR-363-5p, hsa-miR-367-3p, hsa-miR-92a-1-5p, hsa-miR-92b-3p
